# mmu-miR-465a-5p

Organism: Mus musculus
Source: Enrichr library miRTarBase 2017
Set type: experimentally supported targets of a microRNA
Resource: http://mirtarbase.mbc.nctu.edu.tw/

Genes (19):
- Dapk1 (death associated protein kinase 1)
- Hltf (helicase-like transcription factor)
- C17ORF100
- Ybey (ybeY metallopeptidase)
- Ybx1 (Y box protein 1)
- Nkain3 (Na+/K+ transporting ATPase interacting 3)
- Gid4 (GID complex subunit 4, VID24 homolog)
- Tirap (toll-interleukin 1 receptor (TIR) domain-containing adaptor protein)
- Sim1 (single-minded family bHLH transcription factor 1)
- Setd7 (SET domain containing (lysine methyltransferase) 7)
- Thrb (thyroid hormone receptor beta)
- Cdc37 (cell division cycle 37)
- C12ORF29
- Map3k1 (mitogen-activated protein kinase kinase kinase 1)
- Arl4a (ADP-ribosylation factor-like 4A)
- Ppp1r1c (protein phosphatase 1, regulatory inhibitor subunit 1C)
- Tfap2b (transcription factor AP-2 beta)
- Tbc1d24 (TBC1 domain family, member 24)
- Veph1 (ventricular zone expressed PH domain-containing 1)
